Organism: Mus musculus
Source: miEAA, miRBase Seed family mature

microRNAs (1):
- mmu-miR-8098

microRNA set: CUAUGGU
